Organism: Homo sapiens
Source: Enrichr library Virus-Host PPI P-HIPSTer 2020
Set type: human proteins that interact, or are predicted to interact, with a virus or viral protein
Resource: http://phipster.org/

Genes (405):
ABCA10, ABCA9, ABL1, ABTB3, ACAP2, ACAP3, ACP1, ACTA1, ACTB, ACTN1, ADNP2, ADRB3, ANGPT1, ANGPT2, ANGPT4, ANGPTL1, ANGPTL2, ANGPTL6, ANXA6, APLP1, APOA1, APOA4, APP, ARF6, ARFIP1,
ARFIP2, ARHGEF38, ARL1, ARL11, ARL13A, ARL5C, ARL6, ARL8A, ASAP1, ATM, ATP5F1A, ATP5F1B, BAG3, BAG5, BAIAP2L1, BAIAP2L2, BAZ1B, BAZ2A, BAZ2B, BIN1, BPTF, BRCA1, BRD1, BRD10, BRD4,
BRD8, BRPF1, BRPF3, BRWD1, BRWD3, CALM1, CATSPER1, CD8A, CD8B, CD96, CDC42, CDK2, CECR2, CLTC, COQ7, CREBBP, CSNK2A1, CTNNA1, CTNNB1, CUL1, CUL3, DAPP1, DIAPH3, DMD, DNM3,
DRP2, DSP, DST, DUSP5, DYNC1H1, EFS, EGFR, EIF4G2, EMC2, EP300, EPS15, ERBB2, ERICH2, ERVK-9, ESR1, ESR2, EZR, FES, FGA, FGB, FGFR4, FN1, FOLH1, FRMD7, FTH1,
FTH1P19, FTHL17, FTL, FTMT, GAS7, GBX2, GIT2, GLRA4, GMIP, GNAI1, GNAI3, GNAT3, GPA33, GRAPL, GRB2, GRK2, GRK3, GRK6, GSK3B, H2AC1, H2AC11, H2AC12, H2AC14, H2AC18, H2AC20,
H2AC21, H2AC25, H2AC4, H2AC6, H2AC7, H2AJ, H2AP, H2AX, H2AZ1, H2AZ2, H2BC1, H2BC11, H2BC12, H2BC12L, H2BC13, H2BC14, H2BC15, H2BC17, H2BC18, H2BC21, H2BC26, H2BC3, H2BC4, H2BC5, H2BC9,
H2BW1, H2BW2, H4C1, HEPACAM, HERVK_113, HEXIM1, HGS, HMGB3, HSCB, HSPA4, HSPA5, HSPA8, HSPA9, ICOS, ING2, ING3, ING4, ING5, IQCF3, ITGA4, ITK, KALRN, KAT2A, KAT2B, KCNK10,
KDM1A, KISS1R, KPNA4, KRT9, LHX1, LMX1B, LRPAP1, MACF1, MACROH2A1, MACROH2A2, MAEL, MAFG, MARVELD2, MASTL, MAVS, MCF2L, MFAP4, MIXL1, MKNK1, MPZL3, MRPL47, MSN, MSX1, MSX2, MTSS2,
MUSK, NEDD9, NF2, NFKB1, NPHP3, NPM1, NPTN, NPY1R, NRM, OPHN1, OR10H2, OR10H3, OR10J1, OR10J5, OR1I1, OR2Z1, OR51G1, OR52L2P, OR6S1, P08107, P0C6E5, PABPC1, PABPC4, PACSIN3, PARP1,
PBRM1, PDCD6IP, PEX5, PHACTR1, PICK1, PIK3R1, PIK3R2, PIK3R3, PIN1, PKN3, PLCB4, PLEC, PLS3, POU2F1, POU3F1, PPP2R1A, PPP3CB, PRIM1, PRKX, PRNP, PROKR2, PRPF40A, PRPF6, PSMD1, PSME2,
PSTPIP1, PSTPIP2, PTK2B, PXN, QKI, RAB4A, RAB4B, RAB6B, RAB6C, RAB9A, RAB9B, RAC1, RAC2, RAC3, RAD23B, RASD2, RASEF, RB1, RBL1, RGS9BP, RHOA, RHOBTB1, RHOBTB2, RHOC, RHOV,
RIMBP3, RIMBP3B, RND2, RND3, RNF31, ROCK1, RPL13, RPRD1B, RPS6KL1, RUNX1T1, RUVBL2, S100A7A, S100A8, SCN2B, SCN3B, SDHD, SEC61G, SESTD1, SF3A1, SFN, SGTA, SH2B2, SH2D4A, SH2D4B, SH2D6,
SH2D7, SH3D19, SH3GL1, SH3GL2, SH3GLB1, SH3YL1, SHD, SHF, SIN3A, SIRPA, SIRPB1, SIRPB2, SKP1, SLC22A8, SMARCA2, SMARCA4, SNX1, SNX30, SNX31, SNX5, SNX6, SPTA1, SPTAN1, SPTB, SPTBN1,
SPTBN2, SPTBN4, SPTBN5, SQSTM1, SRC, SRMS, SRPRB, SSTR3, STAC3, STAT1, STAT2, STAT3, STAT5A, STAT5B, STIP1, STK3, STX10, STX1B, STX4, SUMO1, SUMO2, SYNE2, SYNE3, TACR3, TADA2A,
TAF1L, TAP2, TARM1, TBP, TCF3, TEX14, TIAM2, TIGD4, TIMM9, TMEM141, TNFRSF1A, TPM1, TPM2, TPM3, TPM4, TREM2, TREML2, TRGV3, TRIM24, TRIM33, TRIO, TRIP10, TSG101, TSPAN3, TSPAN32,
TTC16, TUBA1A, TUBA1C, TXK, UBC, UBD, UBE2I, UBR5, UCHL5, ULK3, UPF2, UQCRH, USF3, UTRN, VARS1, VCAM1, VEGFB, VPREB3, VSTM2B, VSTM4, VTI1B, YWHAB, YWHAE, YWHAG, YWHAH,
YWHAQ, YWHAZ, ZKSCAN3, ZSCAN23, ZSCAN9

Gene list: Hendra henipavirus phosphoprotein P (gene: P/V/C)
